regulation of cell cycle
Aspergillus nidulans FGSC A4, Gene Ontology annotations

Any process that modulates the rate or extent of progression through the cell cycle.

Identifier: GO:0051726
Synonyms: cell cycle modulation; cell cycle regulation; control of cell cycle progression; modulation of cell cycle progression; regulation of cell cycle progression; regulation of progression through cell cycle
Parent terms: is a regulation of cellular process
Regulates: regulates cell cycle
Child terms with annotated genes: regulation of mitotic cell cycle (67); regulation of cell cycle process (104); negative regulation of cell cycle (64); positive regulation of cell cycle (42); regulation of meiotic cell cycle (30)
Aspect: biological process
Evidence codes: IBA biological aspect of ancestor; IEA electronic annotation; IMP mutant phenotype

Genes annotated directly (1):
- camA: acts upstream of or within, IMP PMID:1584213

Genes annotated directly: involved in, IBA (9):
ANIA_10780, ANIA_02861, ANIA_05728, ANIA_01485, kin28, ANIA_06590, nimX, csnE, ANIA_00699

Genes annotated directly: involved in, IEA (8):
dot1, ANIA_03795, ANIA_08190, ANIA_04561, esa1, ssn3, ptkA, bimG

Further genes annotated to more specific terms (119):
- mpkB (mitogen-activated serine/threonine-protein kinase mpkB)
- ste20
- ANIA_00696 (coiled-coil domain-containing protein MAD1)
- ANIA_03620 (putative DNA repair protein Rad1)
- ANIA_02459 (protein sepK)
- fhpA (flavohemoprotein)
- ANIA_04735 (putative anaphase-promoting complex subunit Apc5)
- bimA
- cwc2 (protein cwc2)
- ANIA_05797 (inositol polyphosphate kinase VIP1)
- ANIA_01779 (protein serine/threonine kinase activating protein nimO)
- ANIA_02511 (spindle checkpoint protein MAD2)
- ANIA_06749 (protein llmF)
- ssdA (mRNA-binding translational repressor SSD1)
- ANIA_05516 (putative meiosis specific protein Hop1)
- ANIA_07737 (serine/threonine protein kinase mek1)
- ANIA_10307 (SH3 domain protein)
- ANIA_00103 (uncharacterized protein)
- ANIA_06288 (protein mobA)
- ANIA_03946 (protein kinase sldA)
- ANIA_05494 (serine/threonine protein kinase chkA)
- lreA (GATA transcription factor LreA)
- ANIA_08013 (anaphase promoting complex subunit CDC23)
- pin1 (peptidylprolyl isomerase ESS1)
- ANIA_01545 (protein phosphatase 2A regulatory subunit CDC55)
- ANIA_08002 (anaphase promoting complex subunit CDC16)
- laeA (protein laeA)
- ANIA_01759 (uncharacterized protein)
- ANIA_09467 (protein phosphatase 2A regulatory subunit RTS1)
- cpcC (serine/threonine-protein kinase gcn2)
- ANIA_02059 (protein velC)
- ANIA_03451 (condensin subunit YCS4)
- ANIA_02686 (DASH complex subunit DAD1)
- ANIA_06977 (Chromosome segregation in meiosis protein 3)
- ANIA_07572 (protein kinase RIM15)
- ANIA_05820 (cystathionine beta-synthase CYS4)
- ANIA_10442 (putative Rho guanyl nucleotide exchange factor)
- nimT (tyrosine protein phosphatase nimT)
- ANIA_02969 (replication factor C subunit 2)
- ccr4
- adaB (chromatin-binding transcription regulator ADA2)
- cdcA (phosphoprotein phosphatase CDC14)
- ANIA_06978 (Ran guanyl-nucleotide exchange factor rcc1)
- ANIA_03619 (MRX complex DNA-binding subunit)
- ANIA_00808 (Set1-mediated histone H3-K4 methylation subunit Swd1)
- ANIA_00655 (protein sepM)
- tof1 (putative DNA repair protein (Tof1))
- gprD (protein gprD)
- ANIA_03159 (Ras-GEF domain-containing protein)
- ANIA_03927 (inositol phosphosphingolipid phospholipase)
- ANIA_05822 (tyrosine protein kinase SWE1)
- ANIA_04169 (putative telomere silencing protein Zds1)
- nsdD (GATA-type sexual development transcription factor NsdD)
- velB (protein velB)
- rcoA (protein rcoA)
- ANIA_07563 (protein chkC)
- flbD (protein flbD)
- ANIA_06044 (cyclin-dependent serine/threonine protein kinase npkA)
- ANIA_08876 (putative cell cycle checkpoint protein Rad17)
- ANIA_02874 (uncharacterized protein)
- ANIA_09435 (uncharacterized protein)
- ANIA_00844 (SDA1 family protein)
- ANIA_06616 (protein nuvG)
- ANIA_02130 (putative cell division control protein Cdc25)
- ANIA_05717 (nuclear import receptor PSE1)
- ANIA_01661 (protein ricA)
- ANIA_00872 (DNA replication initiation factor CDC45)
- ANIA_10258 (anaphase promoting complex subunit 2)
- ANIA_00302 (uncharacterized protein)
- AN3737
- ANIA_05495 (putative ubiquitin conjugating enzyme (UbcK))
- ANIA_06578 (protein osaA)
- ANIA_02766 (1-phosphatidylinositol-4-phosphate 5-kinase)
- esdC (GTP-binding protein EsdC)
- ANIA_00143 (DASH complex subunit DAD3 family protein)
- ANIA_02927 (serine/threonine/tyrosine protein kinase MPS1)
- bimE
- ANIA_04279 (protein chkB)
- ANIA_06878 (uncharacterized protein)
- ANIA_07206 (Ras family GTPase TEM1)
- ANIA_10088 (putative protein phosphatase PP1 regulatory subunit Sds22)
- nimE (B-type cyclin nimE)
- hosA (histone deacetylase HOS2)
- ANIA_06896 (BRCT domain protein)
- ANIA_04571 (uncharacterized protein)
- ppoA
- ANIA_08262 (protein gprH)
- ANIA_07077 (uncharacterized protein)
- imeB (protein imeB)
- ANIA_05165 (protein uvsD)
- ANIA_05815 (aurora family serine/threonine-protein kinase)
- rhoC
- mus81
- ANIA_00556 (MRX complex nuclease subunit)
- kin1 (protein kin1)
- ANIA_08751 (serine/threonine-protein kinase sidB)
- ANIA_01535 (tetratricopeptide repeat protein)
- nimA
- ANIA_00988 (protein lkh1)
- ANIA_08261 (cyclin-dependent serine/threonine-protein kinase phoA)
- ANIA_09413 (protein byrA)
- ANIA_05028 (protein ppoC)
- pkaA
- ANIA_04085 (protein phosphatase 2A structural subunit TPD3)
- tel1
- atrA (protein kinase MEC1)
- pbsA
- ANIA_05881 (Nur1/Mug154 family protein)
- ANIA_02439 (protein sldB)
- ANIA_03065 (calmodulin-dependent protein kinase cmkB)
- ANIA_01359 (protein axl2)
- ANIA_03372 (protein scaA)
- ANIA_10394 (anaphase promoting complex subunit 11)
- ANIA_10942 (WD40 repeat domain-containing protein)
- ANIA_03450 (serine/threonine protein kinase CDC7)
- ANIA_04314 (uncharacterized protein)
- skpA (SCF ubiquitin ligase subunit skpA)
- ANIA_01867 (cyclin-dependent serine/threonine-protein kinase phoB)
- ANIA_00113 (protein bud3)
